Gene list: branching morphogenesis of a nerve (GO:0048755)
Species: Danio rerio
Database: FishEnrichr library GO Biological Process GeneRIF Predicted zscore
Set type: genes predicted for the term from their co-expression with genes already linked to it

Genes (72):
- anos1a (anosmin 1a)
- appb (amyloid beta precursor protein b)
- arhgap1 (Rho GTPase activating protein 1)
- atp6v0cb (ATPase H+ transporting V0 subunit cb)
- cacna1aa (calcium voltage-gated channel subunit alpha1 Aa)
- cacna1da (calcium voltage-gated channel subunit alpha1 Da)
- calb2b (calbindin 2b)
- camk1da (calcium/calmodulin dependent protein kinase IDa)
- ccdc136b (coiled-coil domain containing 136b)
- cdk5r1b (cyclin dependent kinase 5, regulatory subunit 1b (p35))
- chrna6 (cholinergic receptor, nicotinic, alpha 6)
- clstn1 (calsyntenin 1)
- cntn1b (contactin 1b)
- crb1 (crumbs cell polarity complex component 1)
- dclk2a (doublecortin like kinase 2a)
- dmxl2 (Dmx like 2)
- elavl4 (ELAV like RNA binding protein 4)
- elovl4b (ELOVL fatty acid elongase 4b)
- epha4a (eph receptor A4a)
- erbb3a (erb-b2 receptor tyrosine kinase 3a)
- fat3a (FAT atypical cadherin 3a)
- gatd3l (glutamine amidotransferase class 1 domain containing 3, like)
- glra1 (glycine receptor, alpha 1)
- gsk3ba (glycogen synthase kinase 3 beta, genome duplicate a)
- guca1ab.1 (guanylate cyclase activator 1Ab.1)
- hdac9b (histone deacetylase 9b)
- hs3st3l (heparan sulfate (glucosamine) 3-O-sulfotransferase 3-like)
- inab (internexin neuronal intermediate filament protein, alpha b)
- kif1b (kinesin family member 1B)
- klf7a (KLF transcription factor 7a)
- ldb2a (LIM domain binding 2a)
- lrp2a (low density lipoprotein receptor-related protein 2a)
- macf1a (microtubule actin crosslinking factor 1a)
- mapk8ip3 (mitogen-activated protein kinase 8 interacting protein 3)
- mef2cb (myocyte enhancer factor 2cb)
- mlc1 (modulator of VRAC current 1)
- myo18aa (myosin XVIIIAa)
- ndrg1b (N-myc downstream regulated 1b)
- ndrg4 (NDRG family member 4)
- nr2f2 (nuclear receptor subfamily 2, group F, member 2)
- nsmfb (NMDA receptor synaptonuclear signaling and neuronal migration factor b)
- ntrk3a (neurotrophic tyrosine kinase, receptor, type 3a)
- opn1lw1 (opsin 1 (cone pigments), long-wave-sensitive, 1)
- opn1lw2 (opsin 1 (cone pigments), long-wave-sensitive, 2)
- opn4.1 (opsin 4.1)
- pax6a (paired box 6a)
- pax6b (paired box 6b)
- pcdh19 (protocadherin 19)
- pde6c (phosphodiesterase 6C, cGMP-specific, cone, alpha prime)
- prnpa (prion protein a (Kanno blood group))
- rbp3 (retinol binding protein 3)
- rho (rhodopsin)
- s100b (S100 calcium binding protein, beta (neural))
- scn8aa (sodium channel, voltage gated, type VIII, alpha subunit a)
- sema6cb (semaphorin 6Cb)
- shox (shox homeobox)
- six3b (SIX homeobox 3b)
- six7 (SIX homeobox 7)
- slc17a7a (solute carrier family 17 member 7a)
- slc1a2b (solute carrier family 1 member 2b)
- slc6a5 (solute carrier family 6 member 5)
- slc6a9 (solute carrier family 6 member 9)
- slit1a (slit homolog 1a (Drosophila))
- snap25a (synaptosome associated protein 25a)
- sox5 (SRY-box transcription factor 5)
- sox9a (SRY-box transcription factor 9a)
- sox9b (SRY-box transcription factor 9b)
- sptan1 (spectrin alpha, non-erythrocytic 1)
- tet3 (tet methylcytosine dioxygenase 3)
- thrb (thyroid hormone receptor beta)
- vax2 (ventral anterior homeobox 2)
- vsx1 (visual system homeobox 1 homolog, chx10-like)
